Organism: Homo sapiens
Source: Gene Ontology annotations
Aspect: biological process
Evidence codes: ISS sequence or structural similarity

Genes annotated directly (1):
- WNT7B (Wnt family member 7B): involved in, ISS

GO term: outer medullary collecting duct development
The process whose specific outcome is the progression of the outer medullary collecting duct over time, from its formation to the mature structure. The outer medullary collecting duct is the portion of the collecting duct that lies in the renal outer medulla.
Identifier: GO:0072060
Parent terms: is a collecting duct development
